Phenotype: osmotic avoidance variant
Species: Caenorhabditis elegans
Database: WormBase phenotype annotations
Description: Animals exhibit variations in the avoidance response to solutions of a particular osmotic strength compared to control. In C. elegans, animals typically avoid solutions of high osmotic strength.
Identifier: WBPhenotype:0000663
Parent terms: is a negative chemotaxis variant
Child terms with annotated genes: osmotic avoidance defective (41); high sodium chloride concentration osmotic avoidance variant (4)

Genes whose perturbation gives this phenotype (17):
- che-12 (Crescerin-like protein che-12): (allele) WBPaper00000932
- che-14 (SSD domain-containing protein): (allele) WBPaper00000932
- che-3 (Cytoplasmic dynein 2 heavy chain 1): (allele) WBPaper00000503
- daf-10 (Intraflagellar transport protein 122 homolog): (allele) WBPaper00000503; (allele) WBPaper00000932
- daf-6 (SSD domain-containing protein): (allele) WBPaper00000503
- dyf-2 (WD repeat-containing protein dyf-2): (allele) WBPaper00028470
- eat-4 (Major facilitator superfamily (MFS) profile domain-containing protein;putative vesicular glutamate transporter eat-4): (allele) WBPaper00003408
- eos-1: (allele) WBPaper00003408
- eos-2: (allele) WBPaper00003408
- gpb-1 (Guanine nucleotide-binding protein subunit beta-1;WD_REPEATS_REGION domain-containing protein): (RNAi) WBPaper00029323
- heri-1 (Chromo domain-containing protein): (allele) WBPaper00028963
- osm-10 (Major sperm protein): (allele) WBPaper00003408; (RNAi) WBPaper00029323
- osm-3 (Osmotic avoidance abnormal protein 3): (allele) WBPaper00000932; (allele) WBPaper00024501
- osm-5 (Intraflagellar transport protein 88 homolog): (allele) WB:WBVar00095130
- osr-1 (TPR_REGION domain-containing protein): (RNAi) WBPaper00013472
- rgs-3 (RGS domain-containing protein;Regulator of G-protein signaling rgs-3): (allele) WBPaper00028963
- sgo-1 (Shugoshin): (allele) WBPaper00066239

Further genes annotated to more specific terms (38):
daf-19, che-10, kvs-1, osm-6, H01G02.4, che-2, pkc-1, dyf-9, osm-7, fipp-1, dyf-3, nlg-1, mps-1, Y48G1A.8, neg-1, dyf-6, dyf-18, avr-15, grk-2, che-11, avr-14, wdr-60, dyf-1, osm-8, dyf-11,
osm-11, osm-9, glr-2, che-1, dyf-17, mksr-2, che-13, mpk-1, osm-12, dyf-4, odr-3, daf-25, osm-1
